Organism: Homo sapiens
Source: GenCC gene-disease validity submissions

Genes (1):
- NTRK2 (neurotrophic receptor tyrosine kinase 2): strong (autosomal dominant, Genomics England PanelApp); strong (autosomal dominant, Labcorp Genetics (formerly Invitae)) PMID:15494731 PMID:23512795; strong (autosomal dominant, PanelApp Australia) PMID:15494731 PMID:27884935; supportive (autosomal dominant, Orphanet) PMID:613886

Disease: obesity, hyperphagia, and developmental delay
Identifier: MONDO:0013483
